Organism: Homo sapiens
Source: Enrichr library DisGeNET
Set type: genes associated with a disease
Resource: https://www.disgenet.org

Genes (83):
MAFB FGFR3 MSX1 PAX9 POLR1A PITX2 FGFR2 KIFBP CDC6 KDM5C FGD1 MMP2 AXIN2 KCNJ2 TGFA RPS6KA3 RUNX2 CDH11 TWIST2 SKI LBR SMOC1 FLNB IL11RA FGFR1
SCARF2 GLI2 ZDHHC9 SUMO1 FBN1 EP300 PAX3 GMNN WNT10A TCOF1 POLR1C TWIST1 SLC12A6 TP63 ERF IRF6 EFTUD2 POLR1D PDE4D PIK3CA RAB3GAP2 GJA1 VPS13B BGN ZBTB20
PDGFRB SF3B4 AKT1 ADAMTS10 CDT1 SMAD4 EDARADD SEC23A RAB23 ALX3 COL11A1 UBE3A EDA UPF3B ORC1 EDNRA BMP2 COL2A1 IFIH1 GORAB ORC6 PRKAR1A FAT4 PTEN ORC4
CDC45 CREBBP DCHS1 MED12 LRP6 WNT10B SLC25A24 STAMBP

Set: Decreased projection of maxilla
